NCIH2227
Homo sapiens, Harmonizome dataset CCLE Cell Line Gene CNV Profiles

disease: carcinoma; small cell lung cancer (Cell Line Ontology, CLO_0008066)

Set type: cell line
Association: gene-cell line associations by copy number variation of gene across cell lines
Measurement: copy number variation by microarray

High copy number (1256):
FBXL17, BIRC8, FAM90A27P, ZNF845, ZNF765, ZNF525, VN1R4, VN1R2, ZNF677, LILRB1, LILRP2, LILRB4, TMEM86B, PPP6R1, HSPBP1, NCR1, NLRP7, FCAR, EPS8L1, TNNT1, PTPRH, DNAAF3, SYT5, TNNI3, RND3,
ARL5A, AXDND1, ZEB2-AS1, ARHGAP15, LRFN3, KRTDAP, DMKN, UPK1A, UPK1A-AS1, ETV2, ZBTB32, COX6B1, TMEM147, LOC100506469, GAPDHS, SBSN, THAP8, CLIP3, ALKBH6, SYNE4, SDHAF1, ATP4A, PROSER3, HAUS5, LIN37,
ARHGAP33, PRODH2, HSPB6, RBM42, U2AF1L4, NFKBID, NPHS1, APLP1, HCST, PSENEN, KIRREL2, IGFLR1, TYROBP, KMT2B, STAM2, CACNB4, LSM14A, KIR2DL3, FAM187B, FXYD3, FXYD7, FXYD1, LGI4, FXYD5, KIR3DL3,
ZNF599, ZNF181, ZNF302, SCGB1B2P, WTIP, UBA2, PDCD2L, GPI, GARRE1, LYPD6, FFAR3, B9D2, EXOSC5, TMEM91, B3GNT8, BCKDHA, ERICH4, DMAC2, LYPD4, DMRTC2, ARHGEF1, RPS19, CD79A, CEACAM7, CEACAM5,
MMADHC, AXL, TGFB1, HNRNPUL1, CCDC97, CEACAM3, CEACAM6, RIF1, MIR4773-2, MIR4773-1, NMI, TNFAIP6, RBM43, LILRA1, LILRA2, LAIR2, KIR3DX1, ZNF134, ZNF530, ZNF154, ZNF671, ZNF551, ZNF586, ZNF776, ZNF211,
ZSCAN4, PSG10P, LOC100289650, PSG11, PSG6, PSG2, PSG7, PSG1, PABPC1P2, GP6, RDH13, NLRP2, ZNF320, ZNF160, ZNF702P, ZNF415, ZNF347, ZNF816, MIR4776-2, MIR4776-1, LOC100130451, ZSCAN5B, GALP, ZNF444, NLRP5,
NLRP8, WDR87, ZNF781, LOC644554, ZFP30, ZNF607, ZNF571, ZNF573, ZNF875, ZNF527, ZNF540, ZNF571-AS1, ZNF793, NUTM2D, LGALS7B, LGALS4, CAPN12, LGALS7, LOC100631378, ZNF628, NAT14, TMEM150B, SHISA7, UBE2S, ISOC2,
BRSK1, RPL28, IL11, KMT5C, COX6B2, TMEM238, GARIN5B, TMEM190, ZEB2, LOC100505835, LINC00906, CEACAM21, CEACAM4, LYPD6B, CYP2A13, CYP2F1, CYP2G1P, SSC5D, SBK2, SBK3, CXCL17, CNFN, LIPE, CIC, PAFAH1B3,
MEGF8, TMEM145, PRR19, ZNF579, FIZ1, GSK3A, ERF, ZNF526, GRIK5, ZNF574, RABAC1, ATP1A3, MIR4323, LOC100505622, DEDD2, POU2F2, NEB, PTH2R, WDR62, LOC100128682, FFAR2, CYP2S1, CHST8, PEPD, KCTD15,
CEBPG, CEBPA-DT, CEBPA, PRPF40A, HPN-AS1, SCN1B, GRAMD1A, ZNF792, HPN, LRP3, SLC7A10, HAMP, USF2, MIR5196, CD22, FFAR1, LSR, MAG, LOC100144595, SCGB2B2, SCGB2B3P, WDR88, TDRD12, NUDT19, SLC7A9,
ANKRD27, RGS9BP, LOC400684, PDCD5, ZNF507, ZNF784, ZNF865, ZNF524, CCDC106, ZNF581, ZNF580, U2AF2, TPM3P9, PEG3-AS1, PEG3, ZNF667-AS1, ZNF471, MIMT1, ZNF304, TRAPPC2B, ZNF547, ZNF543, ZNF548, ZNF749, ZNF17,
VN1R1, ZNF835, ZNF416, SMIM17, ZIK1, ZNF329, ZIM2, ZFP28, ZNF419, ZNF772, ZNF773, ZNF274, ZNF550, ZSCAN18, FKBP1AP1, ZSCAN1, ZNF135, ZNF460, ZNF587B, ZNF587, ZNF814, ZNF417, ZNF552, ZNF544, LOC100128398,
MIR4754, ZNF497, ZNF8, A1BG-AS1, A1BG, ZSCAN22, ZNF837, LOC646862, ZNF584, ZNF667, ZNF256, C19orf18, SLC27A5, ZBTB45, ZNF606, ZNF470, ZNF132, ZNF324B, ZNF324, ZNF446, AURKC, ZNF805, LINC01963, MREG, ZNF665,
LOC400685, NR4A2, IKZF2, KYNU, ACVR2A, ORC4, TFPT, VSTM1, OSCAR, HNRNPA1P10, TMC4, NDUFA3, PRPF31, CNOT3, LENG1, TARM1, MBOAT7, TSEN34, LAIR1, LILRB5, LILRA4, LILRA5, LILRB2, LOC652276, FLJ42627,
FMNL2, NLRP13, NLRP4, NLRP11, BARD1, TSLIG3C, SPRED3, RASGRP4, GGN, PSMD8, KCNK6, YIF1B, C19orf33, CATSPERG, PPP1R14A, SPINT2, DPF1, SIPA1L3, ZNF787, ZNF542P, ZNF582-DT, ZNF583, ZNF582, GPD2, ZNF569,
ZNF570, HNRNPL, ECH1, RINL, SIRT2, EIF3K, RYR1, MAP4K1, ACTN4, ARL6IP6, ZNF705G, PPP1R12C, ZSCAN5A, KIF5C, NUMBL, COQ8B, ITPKC, ACTMAP, MIA-RAB4B, RAB4B-EGLN2, EGLN2, RAB4B, MIA, SNRPA, ABCA12,
CYP2B6, CEACAM1, PSG3, CEACAM8, MAP2, UNC80, IDH1-AS1, IDH1, PAK4, IFNL2, FBXO27, SYCN, NCCRP1, MYL1, RPE, ACP7, CPS1-IT1, IFNL3, ZIM3, DUXA, USP29, ACADL, PIKFYVE, KANSL1L, CCNYL1,
MIR4775, FZD5, PLEKHM3, CYP2A6, NXPH2, ZNF761, SPOPL, TEX41, ZNF264, RHPN2, FAAP24, GPATCH1, KCNJ3, DPY19L3, LINC03103, CEP89, EPC2, TSHZ3, FN1, CDC42EP5, LENG9, LENG8, EEF1B2, SNORA41, SNORD51,
NDUFS1, CMKLR2, INO80D, GNG2, LINC00607, ERMN, ZNF813, PSG5, MIR548F2, ZNF71, CXCR2, CXCR2P1, RUFY4, ZNF418, CHMP2A, TRIM28, UBE2M, MZF1, CENPBD2P, LOC100131691, TNP1, IGFBP2, RPL37A, IGFBP5, SMARCAL1,
PECR, TMEM169, MARCHF4, XRCC5, ZNF30, LINC00904, MYADM, DPRX, MIR1323, LOC284379, MIR498, MIR512-2, MIR512-1, MIR520E, MIR519E, MIR515-1, MIR515-2, MIR523, MIR525, MIR520C, MIR520A, MIR521-2, MIR519D, MIR526A1, MIR524,
MIR520F, MIR517A, MIR520B, MIR518C, MIR518B, MIR518F, MIR526B, MIR1283-1, MIR519C, MIR517B, MIR520G, MIR520D, MIR516B1, MIR518A2, MIR517C, MIR518D, MIR522, MIR521-1, MIR518A1, MIR519A1, MIR527, MIR520H, MIR516A1, MIR518E, MIR4752,
CACNG6, CACNG8, MIR935, CACNG7, RPS9, QTMAN, TTYH1, MARCHF7, CD302, ZNF321P, ZNF816-ZNF321P, PSG8, WDSUB1, VWC2L-IT1, FBXO17, NFKBIB, MRPS12, SARS2, CCER2, ACVR1C, VWC2L, LILRA3, PDCD1, RTP5, NRP2,
CRYGB, CRYGC, CRYGD, CRYGA, LOC100507443, LANCL1, CPS1, YY1P2, METTL21A, CREB1, ZNF28, GCG, HNMT, ZNF468, IFIH1, FAP, GCA, DPP4, DAPL1, TBR1, BMPR2, LOC200726, MIR3130-1, MDH1B, MIR3130-2,
FASTKD2, ATIC, CPO, CYP20A1, PCAT19, ICOS, TBL1XR1, DYTN, GCSHP3, CYTIP, ZNF536, ZNF331, EPN1, GALNT5, NLRP9, RAB3GAP1, UQCRFS1, MAP3K19, SLC4A10, ZNF549, TNS1, LGALS14, SUPT5H, DLL3, TIMM50,
PLEKHG2, RPS16, LGALS13, LGALS16, LGALS17A, CLC, EID2B, LOC100129935, EID2, SELENOV, PSMD14, ACMSD, CCNT2, CCNT2-AS1, TNNT3, MIR1283-2, MIR519B, MIR516B2, MIR526A2, PRKCG, MIR516A2, MIR519A2, OR11H12, MIR4785, BAZ2B,
GMFG, LRFN1, IFNL1, ACVR1, CYP2B7P, RPRM, ERVK13-1, KCTD5, KCNH7, UPP2, CCDC74A, LOC439994, BET1L, CIMAP1A, CYP2A7, MIR2355, TANC1, ADAM23, CD28, CTLA4, RAPH1, ABI2, KLF7, PKP4, ZRANB3,
KCNQ1DN, KCNQ1OT1, MRPL23, H19, MIR675, MRPL23-AS1, KCNQ1, TRPM5, CD81, TSSC4, ERCC3, CYP27C1, MAP3K2, PROC, MIR4783, IWS1, HS6ST1, LYPD1, CTSD, LINC03124, IFITM10, CDRT15P3, SYT8, TNNI2, RIC8A,
SAMD4B, MED29, PAF1, MIR4530, ZFP36, CCDC148-AS1, NLRP6, PGGHG, IFITM5, IFITM2, IFITM3, IFITM1, SIGIRR, PKP3, ANO9, TANK, PLA2R1, NLRP12, MIR372, MIR373, MIR371B, MIR371A, OR56A1, PDPK1, SIRT3,
CARF, LTBP4, BLVRB, SERTAD3, LIMS2, GPR17, MYO7B, SFT2D3, B3GALT1, TSPAN32, ASCL2, C11orf21, NEU4, SAP130, POLR2D, AMMECR1L, WDR33, LCT, LOC100507600, MCM6, MIR128-1, UBXN4, RAB6D, LINC01120, LILRB3,
OR52I2, OR52I1, CDKN1C, TRIM68, OR51G2, OR51G1, OR51T1, OR51F2, OR52R1, OR51S1, OR51F1, KRTAP5-AS1, KRTAP5-4, KRTAP5-1, KRTAP5-2, DUSP8, OR52K1, OR52K2, POP4, CXCR4, DARS1, OR51A7, RBMXL2, ZNF214, NLRP14,
FAM99A, SCT, XIRP2, DRD4, CDHR5, UGGT1, GYPC, MIR4298, LSP1, RRP8, TIMM10B, DNHD1, OR6A2, OR2AG1, OR10A2, OR10A4, ILK, ARFIP2, OR2D2, TAF10, OR2AG2, MRPL17, DCHS1, TPP1, GVINP1,
OR10A5, HPX, SMPD1, APBB1, CCDC148, PSMD13, PHLDA2, NAP1L4, CARS1, SNORA54, B4GALNT4, SLC67A1-AS, SLC67A1, PTDSS2, RBMS1, RNH1, ITGB6, OR52M1, OR52L1, MIR210, MIR210HG, HRAS, RASSF7, LRRC56, LMNTD2,
OR56A4, IRF7, MRGPRG, MRGPRE, MRGPRG-AS1, OSBPL5, ORC2, NIF3L1, OR56B1, OR52N4, OR52D1, FZD7, TRIM34, SUMO1, TRIM5, SHKBP1, TMEM163, TRIM22, WDR12, UBQLN3, UBQLNL, OR52H1, OR52B6, MIR4784, LOC150776,
SERTAD1, HIPK4, PRX, PLD3, LINC00662, OR52E2, OR52A1, OR52A5, KRTAP5-3, MIR3679, FAM99B, KRTAP5-6, DEAF1, SCN7A, FAM168B, PLEKHB2, OR51B6, OR51B2, OR51M1, OR51B4, OR51Q1, HBBP1, HBD, HBE1, OR51I1,
OR51V1, HBB, LOC401010, KLHL41, BBS5, FASTKD1, GPR148, AMER3, SYT9, CFC1, OLFML1, BRSK2, LILRA6, TOLLIP-DT, MUC2, MUC5B, TOLLIP, ARHGEF4, OR7E12P, ZNF195, MUC6, LOC284395, CASP8, FLACC1, VSTM2B,
OR2D3, CEND1, PIDD1, SLC25A22, CD151, RPLP2, POLR2L, CRACR2B, SNORA52, PNPLA2, TSPAN4, OVCH2, CYB5R2, TMEM80, EPS8L2, LOC171391, CHID1, GATD1, AP2A2, ZNF215, TRIM3, OR56B4, OR52E6, OR52N2, CNGA4,
C11orf42, FHIP1B, OR52B2, OR52W1, MMP26, OR51L1, OR52J3, TTC21B-AS1, LOC100506124, TTC21B, SCN1A, CLK1, PPIL3, OR56A3, OR56A5, LOC143666, PHRF1, TALDO1, LOC642426, KCTD18, SPTBN4, SNORD70, SNORD11, SNORD11B, CAVIN3,
GRB14, C19orf47, MIR641, AKT2, CCNP, TTC9B, C19orf12, DIRC3, ART5, TRIM21, LOC440910, POTEE, OR51E2, OR51D1, OR51E1, CHRNA10, ART1, FIGN, HBG2, CFAP210, PHOSPHO2, PPIG, CERS6-AS1, DHRS9, CERS6,
KRTAP5-5, C11orf40, CASP10, OR51I2, PPFIBP2, MIR4774, RAB6C, LOC389033, RAB6C-AS1, CSRNP3, URI1, AOX2P, LOC100507140, AOX1, BZW1, GALNT3, SGO2, SPATS2L, STRADB, TRAK2, TMEM237, ALS2, NOP58, SNORA70F, NUP98,
MAP3K10, STK39, RHOG, PGAP2, MIR4687, HBG1, MZT2A, OR51B5, SPC25, G6PC2, NOSTRIN, ABCB11, CYP4F30P, SCN3A, SLC38A11, FGFR2, NDUFB3, CFLAR, HYCC2, CFLAR-AS1, FAM117B, TSSC2, RPS5, OR5P2, MST1P2,
CCDC74B, MED15P9, KIR2DL1, PLEKHF1, ANKAR, MPP4, MIR4686, CDK15, CATSPERT, TH, IGF2, INS-IGF2, MIR483, INS, IGF2-AS, OR52N5, CCDC150, LOC100130452, OR52B4, SATB2-AS1, MAIP1, TYW5, C2orf69, FTCDNL1, ARHGAP24,
R3HDM1, FAR2P2, OSGEPL1, ORMDL1, TRPC2, PMS1, ASNSD1, SLC40A1, INPP1, NEMP2, GLS, MFSD6, ZNF565, ZNF146, COX7A1, LRP2, GAL3ST2, POTEH, SCN9A, C2orf66, ZNF566, POLR2I, TBCB, CAPNS1, LOC644189,
ZFP82, STAT1, CCNE1, PGAP1, MBD5, STIM1, RRM1, GTF3C3, STK17B, SATB2, FBL, SCN2A, SMPD4, MZT2B, TUBA3E, PTPN18, IMP4, VMA22, KLHL23, NABP1, PHOSPHO2-KLHL23, STAT4, MIR663B, LOC100506082, ANKRD30BL,
LOC100134317, ERVV-1, LEUTX, DYRK1B, AKAP19, HIBCH, KIR2DS4, WDR75, ZNF546, PSMC4, ZNF780A, ZNF780B, MSTN, DNAH7, CAVIN2, PCGEM1, SSB, METTL5, LRP1B, ERVV-2, COL3A1, MIR3606, MIR1245A, MIR1245B, NAB1,
OR11H1, LINC01124, SP5, COQ10B, SF3B1, MOB4, HSPD1, HSPE1-MOB4, HSPE1, LINC00665, ZNF420, SLC39A10, HECW2, COBLL1, DCAF17, METTL8, GAD1, GORASP2, ICA1L, TMEFF2, MARS2, OR52E8, MYO1B, UBR3, BUB1,
SPAG11A, DIRC1, CWC22, TUBA3D, MIR3129, FAM90A10, OCM2, FAM90A7, POTEG, KIR3DL2, POTEF, RFTN2, CROCCP2, CCKBR, MIR1258, C2orf80, OR52E4, CYBRD1, TLK1, MIR4437, MYO3B, NCKAP5, CROCCP3, DEFB4A, LOC284412,
ZNF383, ZNF585B, ZNF585A, TFPI, ANKRD44, PLCL1, SLC25A12, DYNC1I2, BOLL, COL5A2, NEUROD1, ITGA4, NUP35, DUSP19, DNAJC10, FRZB, NCKAP1, FCGBP, DEFB4B, MIR924HG, PPP1R1C, ITPRID2, ZFP14, ZNF804A, MIR561,
METAP1D, PDE1A, CHRNA1, CALCRL, NBPF1, HAT1, FKBP7, PJVK, PRKRA, TTN, TTN-AS1, CCDC141, ZSWIM2, RFPL4A, LY75, LY75-CD302, CERKL, DLX1, DLX2, ITGA6, WIPF1, RAPGEF4-AS1, PLEKHA3, RBM45, OSBPL6,
CHN1, CNTNAP5, UBE2E3, PDK1, MOB2, MIR933, ATP5MC3, GPR155, ERBB4, LNPK, FAR2P1, EVX2, LINC01116, MIR1246, HOXD13, IFT70A, IFT70B, ATF2, FAM171B, GULP1, FSIP2, SCRN3, CIRSR, SP9, LINC01305,
SP3, RAPGEF4, HOXD9, HOXD12, HOXD10, HOXD11, MTX2, ZC3H15, HOXD4, HOXD1, HOXD3, MIR10B, HAGLR, HOXD8, HOXD-AS2, CDCA7, OLA1, PDE11A, SPAG16, ITGAV, MAP3K20-AS1, MAP3K20, HNRNPA3, LOC100130691, MIR3128,
NFE2L2, AGPS, MGAT5, ZNF705B, TTC39C, PARD3B

Low copy number (199):
CHST6, FANK1, DHX32, PRSS12, ADAM12, SOX30, KRT80, LINC02874, DCP1B, LINC00940, MIR3649, RAD52, LINC00942, FBXL14, KDM5A, LRTM2, PICALM, PCNT, NCOA7, CCDC77, ZDBF2, KCNIP4-IT1, KCNK9, SLC6A13, LINC00840,
ADIPOR2, OR2L2, OR2L5, OR2L3, RIMS1, CSF1R, MCUR1, CYTOR, MLIP, ASAH2, PLCG2, MIR4435-2HG, CACNA1C, COL22A1, WNT5B, ERBB2, LOC574538, MIR105-2, MIR105-1, MIR767, MECP2, GABRQ, OCIAD1, WDR4, MARCHF11,
L1CAM, MIR718, IRAK1, MIR3202-1, MIR3202-2, PLXNA3, LAGE3, FAM50A, GDI1, ATP6AP1, SLC10A3, RAB39B, MTCP1, FUNDC2, CMC4, BRCC3, ZNF275, MAGEA1, B4GALNT3, IDS, NINJ2, FATE1, CETN2, TTTY11, QRFPR,
MIR570, TAFAZZIN, DNASE1L1, RPL10, SNORA70, BGN, TMEM187, CTAG2, CLIC2, SMIM9, MAGEA8, EOLA1, EOLA1-DT, CACNA2D4, MTM1, MTMR1, HMGB3, VMA21, GPR50, MIR4330, CNGA2, MAGEA3, MIR452, MAGEA4, POLR2J,
LRWD1, ALKBH4, MIR5090, MIR4467, SNED1, ARHGAP4, NAA10, AVPR2, RENBP, PDZD4, HCFC1, SSR4, SNORA56, SNORA36A, MIR664B, IKBKG, FAM3A, G6PD, ZFP92, EOLA2-DT, MIR2114, TMEM185A, RBMY3AP, MAGEA12, MAGEA10,
GOLGA6L9, RPS17, ERC1, OPN1LW, ABCD1, BCAP31, SLC6A8, PNCK, IDH3G, PLXNB3, SRPK3, DUSP9, DKC1, TREX2, EOLA2, MAGEA11, SLC6A12, CD99L2, MAGEA5P, LOC100533997, PASD1, GABRE, PTPRG, EMD, CCNQ,
GAB3, F8, PRRG3, CSAG1, APOD, RBMY1A3P, KCNIP4, TENM2, MPP1, PKNOX2, TKTL1, TEX28, OPN1MW, OPN1MW2, IGSF9B, VBP1, SDHAP1, ATP2B3, TTTY13, ANKRD20A4P, OR2L13, PRKG1, GLB1L2, UBL4A, MAGEA6,
TTTY18, TTTY19, HAUS7, LINC01060, PNMA5, NSDHL, DPY19L2P2, LOC440896, MCF2L, PNMA3, MYOM2, BORCS5, ZNG1F, FOXD4L6, PCDH9, SLC14A2, SNCA, AFF2, OCLN, PGM5P2, MAMLD1, PPP1R21, GABRA3, TMLHE
